Disease: ovary serous adenocarcinoma
Species: Rattus norvegicus
Database: Rat Genome Database disease ontology annotations
Description: An ovary adenocarcinoma that derives from the lining of a cavity that produces a serum-like fluid (a serous cavity).
Identifier: DOID:5744
Synonyms: malignant ovarian serous tumor; ovarian serous adenocarcinoma
Parent terms: is a serous cystadenocarcinoma; is a ovary adenocarcinoma
Child terms with annotated genes: ovarian serous cystadenocarcinoma (11017)
Further genes annotated only to more specific terms: 11012
Evidence codes: ISO sequence orthology

Genes annotated directly (5):
- Brca1 (BRCA1, DNA repair associated): ISO from ClinVar PMID:16084575
- Bsg (basigin): ISO PMID:16633062
- Arid1a (AT-rich interaction domain 1A): ISO from ClinVar
- Brca2 (BRCA2, DNA repair associated): ISO from ClinVar PMID:16793542
- Tp53 (tumor protein p53): ISO PMID:1310251
